Transcription factor: FOXN3 (forkhead box N3)
Species: Homo sapiens
Database: ChEA3 tissue library, osteoblast
Content: genes co-expressed with the factor in samples of this tissue

Co-expressed genes (300):
COL3A1, GOLPH3, OPN3, FNBP1L, PCDHGB6, RABGAP1, TSC22D3, SIAH2, CACFD1, ARHGAP26, L3MBTL3, SPON2, MCU, RNF150, COL5A2, SLC2A9, GLIS1, RP11-211G3.2, POGLUT2, CUEDC1, SCRG1, RNF217, FAR2P2, ZNF467, LAMB1,
IGFBP2, KLHL5, PRDM11, KCNT2, PXDN, SERPINA3, NUDT4, JAZF1, LRRC1, CDC42EP5, ADARB1, SLC16A12, ARHGEF7, RPS6KA2, OSBPL9, PDZD2, PCDHA2, PCDHAC2, GPM6B, KLF9, UBE2H, NACC2, COL9A2, ALPL, ARHGAP10,
PCDHGA3, SPEG, ZBTB34, RNF41, MPZL1, TENT5B, COL8A1, ZNF362, MTMR10, DSC3, TBC1D2B, H3C9P, FOXO1, TCF7L1, SLCO6A1, RP11-1277A3.2, ZHX3, YPEL2, SNX18, SULT1E1, SLC6A9, KCNH8, MCRIP2P1, IFNGR1, CDKN1C,
ZNF497, FAM89A, SMARCA1, KRT18P14, NEDD9, MAP3K1, TSPAN32, FKBP5, PCDHB10, ZNF33B, PURG, FIBIN, ANGPT1, EPB41L5, TLR4, ARMC8, KLF2P1, QKI, RIC1, RPL7AP31, PCDHA12, RP11-350D17.3, TTPAL, MMP23A, RGPD2,
BMP1, CACNB2, DAAM2, COL11A1, MIR1915HG, PCDHA11, TRIL, DYM, NEBL, CILP2, RBM46, UBFD1, BCAT1, DICER1, FMO4, AC008155.2, FMO2, PDGFRL, ROR2, ZSCAN21, EPS8, PILRA, SLC7A10, DSC2, PUM1,
C1orf198, LAMA2, FAR2P1, TTC17, CTIF, PCDHAC1, PGGHG, RFTN1, RP11-566F5.1, SRSF8, CDH20, FGD6, PAPLN, ME1, GULP1, JDP2, GPR63, CTD-2138O14.1, MMP7, COG5, C6orf120, MTUS1, TES, CORIN, BUD13P1,
RP11-17M15.2, RP11-475C16.1, RHOBTB1, RAP1GDS1, INHBE, TMEM184C, B4GALNT4, GPX7, DCAF10, INPP5F, TP53I11, IP6K3, SDK1, ZNF260, ATAD1, FOXO3, LRIG3, PCDHGA10, SETP3, TMEM64, COL9A3, NCK2, DMD, CMTM8, HIF3A,
CDC42BPA, ZNF322, NFXL1, FABP4, NCK1, TIMP4, SPARCL1, PCDHB2, MKNK2, MFAP4, PDGFD, IGF2BP2, RASL10B, CTD-2313J17.3, BMS1P10, HTR2B, CMTM3, SSPOP, FMO1, OR10AB1P, SLC38A1, KBTBD7, PNMA8B, CERS6, HS3ST4,
GLT8D2, HRH1, TP53BP2, TTC23, MTCL1, LBH, PCDHA5, ANGPTL7, OBSCN-AS1, IL17D, SPRY1, TCF7L2, FILIP1L, CUX1, FBXW11, CSRNP3, RARRES2P2, NUDT4B, NUDT4P2, RAB11FIP1, PKIB, SSTR5, APOOL, PCDHB18P, COL21A1,
LINGO1, FBN2, HMGN2P15, IMPACT, RP3-435K13.1, CYP4F27P, SNRK, NEXN, VGLL4, ZNF711, PCDH1, EXTL2P1, RP11-430A19.2, MTARC2, TCF12, RAD51AP2, SIKE1, NCBP2L, RP11-12M9.3, ARHGAP6, CBY3, CYP4F62P, C4B, ADRA2A, IL3RA,
PIAS1, CFH, CHRDL2, HR, CABLES1, AFF3, ELOVL5, NAALAD2, INPP5A, ZBTB46, ZFTA, SSR4P1, VSNL1, SEPTIN5, HERPUD2, IMPG2, BBX, SCARA5, RP11-535I24.2, CIDEC, TMEM196, ZNF425, COL4A2, CYTL1, STIM1,
IGFBP7, LAMA5, CCND3P1, NFIA, EFNB2, CCDC174, REEP3, POTEF, MORF4L1P5, PCDHA14, MAP7D3, HAND2, TNFRSF6B, CILP, ACKR1, CCDC102A, PTX3, IKZF2, ZNF436, ZNF608, TET3, SLC13A1, TET1, COL4A5, AC226119.4
